Organism: Homo sapiens
Source: Harmonizome dataset GO Cellular Component Annotations 2015
Set type: cellular component

Genes (7):
EID3 NSMCE1 NSMCE2 NSMCE3 NSMCE4A SMC5 SMC6

Gene set: smc5-smc6 complex
A conserved complex that contains a heterodimer of SMC proteins (Smc5p and Smc6p, or homologs thereof) and several other proteins, and is involved in DNA repair and maintaining cell cycle arrest following DNA damage. In S. cerevisiae, this is an octameric complex called Mms21-Smc5-Smc6 complex, with at least five of its subunits conserved in fission yeast and humans. (Gene Ontology, GO_0030915)
Link: http://amigo.geneontology.org/amigo/term/GO:0030915
